Curated Gene Ontology annotations of one organism
Evidence codes: ISS sequence or structural similarity

necroptotic signaling pathway (biological process, GO:0097527)
- Q2MJ87 (Tumor necrosis factor): involved in, ISS

Organism: Trichechus manatus latirostris
